Set: etiolated plant tissue
Species: Homo sapiens
Database: Harmonizome dataset TISSUES Text-mining Tissue Protein Expression Evidence Scores
Description: Etiolation: growth habit adopted by germinating seedlings in the dark. Involves rapid extension of shoot and/or hypocotyl and suppression of chlorophyll formation and leaf growth. (BRENDA Tissue and Enzyme Source Ontology, BTO_0003385)
Set type: tissue
Association: protein-tissue associations from automated text-mining of biomedical literature
Measurement: association by text-mining

Genes (39):
GLYCTK TUBB1 DUSP12 DUSP8 FKBP2 FABP9 TUBB AGO1 DECR1 PPIB DDB1 HYLS1 ACSL1 ADH5 ASNS SLC30A1 NPTXR MGAM PCK2 PCK1 LAX1 CRY1 CDSN PPIA CALCR
GAPDH LPO TXN TPR PRKN MDH2 MDH1 ALK TOP1 GLUL DNAH8 RNASEH2A GUSB NR3C1
